Gene set: Regulation of Protein Targeting to Membrane (GO:0090313)
Species: Homo sapiens
Database: Enrichr library GO Biological Process 2026
Set type: genes annotated to a Gene Ontology biological process
Resource: http://www.geneontology.org/

Genes (25):
- MTCL1 (microtubule crosslinking factor 1)
- HRAS (HRas proto-oncogene, GTPase)
- TCAF2 (TRPM8 channel associated factor 2)
- KCNB1 (potassium voltage-gated channel subfamily B member 1)
- DMTN (dematin actin binding protein)
- PRNP (prion protein (Kanno blood group))
- ERBB2 (erb-b2 receptor tyrosine kinase 2)
- FYN (FYN proto-oncogene, Src family tyrosine kinase)
- PDZK1 (PDZ domain containing 1)
- CHP1 (calcineurin like EF-hand protein 1)
- TCAF1 (TRPM8 channel associated factor 1)
- USP17L2 (ubiquitin specific peptidase 17 like family member 2)
- MIEF1 (mitochondrial elongation factor 1)
- KCNE1 (potassium voltage-gated channel subfamily E regulatory subunit 1)
- MIEF2 (mitochondrial elongation factor 2)
- CIB1 (calcium and integrin binding 1)
- ITGB2 (integrin subunit beta 2)
- ITGB1BP1 (integrin subunit beta 1 binding protein 1)
- GDI1 (GDP dissociation inhibitor 1)
- INPP5K (inositol polyphosphate-5-phosphatase K)
- AKT2 (AKT serine/threonine kinase 2)
- C2CD5 (C2 calcium dependent domain containing 5)
- CEMIP (cell migration inducing hyaluronidase 1)
- ITGAM (integrin subunit alpha M)
- ANK3 (ankyrin 3)
